Organism: Homo sapiens
Source: miEAA, GO Annotations indirect mature

microRNAs (670):
hsa-let-7a-5p, hsa-let-7b-5p, hsa-let-7c-5p, hsa-let-7d-5p, hsa-let-7e-5p, hsa-let-7f-5p, hsa-let-7g-5p, hsa-let-7i-5p, hsa-miR-1-3p, hsa-miR-101-3p, hsa-miR-101-5p, hsa-miR-103a-3p, hsa-miR-105-5p, hsa-miR-106a-3p, hsa-miR-106b-5p, hsa-miR-107, hsa-miR-10a-3p, hsa-miR-10b-3p, hsa-miR-1184, hsa-miR-1185-5p, hsa-miR-1199-5p, hsa-miR-1205, hsa-miR-1207-5p, hsa-miR-122-5p, hsa-miR-1228-3p,
hsa-miR-1236-5p, hsa-miR-1237-3p, hsa-miR-124-3p, hsa-miR-1255a, hsa-miR-1255b-5p, hsa-miR-1257, hsa-miR-125a-5p, hsa-miR-125b-2-3p, hsa-miR-125b-5p, hsa-miR-1262, hsa-miR-1271-5p, hsa-miR-1273h-5p, hsa-miR-1275, hsa-miR-1277-5p, hsa-miR-128-3p, hsa-miR-129-5p, hsa-miR-1295b-5p, hsa-miR-1299, hsa-miR-1301-3p, hsa-miR-1304-3p, hsa-miR-1305, hsa-miR-1307-3p, hsa-miR-130a-5p, hsa-miR-130b-3p, hsa-miR-130b-5p,
hsa-miR-1321, hsa-miR-1323, hsa-miR-133a-3p, hsa-miR-135a-5p, hsa-miR-136-5p, hsa-miR-137-3p, hsa-miR-138-5p, hsa-miR-140-3p, hsa-miR-140-5p, hsa-miR-142-5p, hsa-miR-143-5p, hsa-miR-145-5p, hsa-miR-146a-3p, hsa-miR-148b-3p, hsa-miR-149-3p, hsa-miR-152-3p, hsa-miR-153-5p, hsa-miR-155-5p, hsa-miR-15a-5p, hsa-miR-15b-5p, hsa-miR-16-5p, hsa-miR-17-3p, hsa-miR-17-5p, hsa-miR-181a-5p, hsa-miR-181b-5p,
hsa-miR-181c-5p, hsa-miR-181d-5p, hsa-miR-182-5p, hsa-miR-1825, hsa-miR-1827, hsa-miR-185-3p, hsa-miR-185-5p, hsa-miR-186-3p, hsa-miR-186-5p, hsa-miR-187-5p, hsa-miR-188-5p, hsa-miR-18a-3p, hsa-miR-18b-5p, hsa-miR-1909-3p, hsa-miR-190a-3p, hsa-miR-190a-5p, hsa-miR-190b-5p, hsa-miR-191-5p, hsa-miR-1910-3p, hsa-miR-1912-3p, hsa-miR-1915-3p, hsa-miR-1915-5p, hsa-miR-192-5p, hsa-miR-193a-3p, hsa-miR-193b-3p,
hsa-miR-195-5p, hsa-miR-197-3p, hsa-miR-1972, hsa-miR-199a-3p, hsa-miR-199a-5p, hsa-miR-199b-5p, hsa-miR-19a-3p, hsa-miR-19a-5p, hsa-miR-19b-1-5p, hsa-miR-19b-2-5p, hsa-miR-19b-3p, hsa-miR-200b-3p, hsa-miR-200c-3p, hsa-miR-202-3p, hsa-miR-203b-3p, hsa-miR-205-3p, hsa-miR-205-5p, hsa-miR-2052, hsa-miR-20a-5p, hsa-miR-20b-5p, hsa-miR-21-5p, hsa-miR-211-3p, hsa-miR-211-5p, hsa-miR-2113, hsa-miR-214-5p,
hsa-miR-215-5p, hsa-miR-216a-3p, hsa-miR-216a-5p, hsa-miR-218-1-3p, hsa-miR-218-2-3p, hsa-miR-218-5p, hsa-miR-219b-3p, hsa-miR-221-3p, hsa-miR-221-5p, hsa-miR-222-3p, hsa-miR-223-5p, hsa-miR-224-3p, hsa-miR-2276-3p, hsa-miR-2276-5p, hsa-miR-2278, hsa-miR-2355-5p, hsa-miR-2392, hsa-miR-23a-3p, hsa-miR-23b-3p, hsa-miR-23c, hsa-miR-24-3p, hsa-miR-2467-3p, hsa-miR-25-3p, hsa-miR-25-5p, hsa-miR-26a-2-3p,
hsa-miR-26a-5p, hsa-miR-26b-5p, hsa-miR-27a-3p, hsa-miR-27b-3p, hsa-miR-28-5p, hsa-miR-296-5p, hsa-miR-297, hsa-miR-299-3p, hsa-miR-29a-3p, hsa-miR-29b-1-5p, hsa-miR-302a-5p, hsa-miR-302f, hsa-miR-3065-5p, hsa-miR-30a-5p, hsa-miR-30b-3p, hsa-miR-30b-5p, hsa-miR-30c-1-3p, hsa-miR-30c-2-3p, hsa-miR-30c-5p, hsa-miR-30d-5p, hsa-miR-30e-5p, hsa-miR-31-5p, hsa-miR-3122, hsa-miR-3125, hsa-miR-3130-5p,
hsa-miR-3133, hsa-miR-3135b, hsa-miR-3139, hsa-miR-3148, hsa-miR-3151-5p, hsa-miR-3152-3p, hsa-miR-3158-5p, hsa-miR-3160-3p, hsa-miR-3163, hsa-miR-3173-3p, hsa-miR-3190-5p, hsa-miR-3197, hsa-miR-3199, hsa-miR-32-3p, hsa-miR-32-5p, hsa-miR-3202, hsa-miR-324-5p, hsa-miR-330-3p, hsa-miR-331-3p, hsa-miR-335-5p, hsa-miR-33a-3p, hsa-miR-33a-5p, hsa-miR-33b-5p, hsa-miR-340-3p, hsa-miR-345-3p,
hsa-miR-34a-5p, hsa-miR-34c-5p, hsa-miR-3605-5p, hsa-miR-3612, hsa-miR-3613-3p, hsa-miR-3616-5p, hsa-miR-3617-5p, hsa-miR-363-3p, hsa-miR-3646, hsa-miR-3652, hsa-miR-3659, hsa-miR-365a-5p, hsa-miR-365b-5p, hsa-miR-367-3p, hsa-miR-3675-5p, hsa-miR-3679-5p, hsa-miR-3680-3p, hsa-miR-3681-3p, hsa-miR-3688-5p, hsa-miR-3689a-3p, hsa-miR-3689b-3p, hsa-miR-3689c, hsa-miR-3689d, hsa-miR-3692-5p, hsa-miR-371a-5p,
hsa-miR-371b-5p, hsa-miR-372-5p, hsa-miR-373-5p, hsa-miR-375-3p, hsa-miR-377-5p, hsa-miR-379-3p, hsa-miR-379-5p, hsa-miR-380-3p, hsa-miR-382-5p, hsa-miR-3912-5p, hsa-miR-3913-5p, hsa-miR-3915, hsa-miR-3916, hsa-miR-3918, hsa-miR-3924, hsa-miR-3926, hsa-miR-3928-3p, hsa-miR-3929, hsa-miR-3942-3p, hsa-miR-3942-5p, hsa-miR-409-3p, hsa-miR-411-3p, hsa-miR-421, hsa-miR-424-5p, hsa-miR-425-3p,
hsa-miR-4257, hsa-miR-4265, hsa-miR-4266, hsa-miR-4269, hsa-miR-4271, hsa-miR-4273, hsa-miR-4278, hsa-miR-4279, hsa-miR-4281, hsa-miR-4283, hsa-miR-4284, hsa-miR-4296, hsa-miR-4297, hsa-miR-4302, hsa-miR-4305, hsa-miR-4306, hsa-miR-4307, hsa-miR-4311, hsa-miR-4319, hsa-miR-4320, hsa-miR-4322, hsa-miR-4325, hsa-miR-4326, hsa-miR-4330, hsa-miR-4430,
hsa-miR-4436b-3p, hsa-miR-4436b-5p, hsa-miR-4447, hsa-miR-4448, hsa-miR-4455, hsa-miR-4457, hsa-miR-4458, hsa-miR-4464, hsa-miR-4468, hsa-miR-4469, hsa-miR-4472, hsa-miR-4474-3p, hsa-miR-4476, hsa-miR-4478, hsa-miR-4482-5p, hsa-miR-4487, hsa-miR-4489, hsa-miR-4495, hsa-miR-449a, hsa-miR-449b-5p, hsa-miR-4500, hsa-miR-450a-1-3p, hsa-miR-450b-5p, hsa-miR-4510, hsa-miR-4512,
hsa-miR-4517, hsa-miR-4524b-3p, hsa-miR-4525, hsa-miR-4533, hsa-miR-4537, hsa-miR-455-3p, hsa-miR-4632-5p, hsa-miR-4635, hsa-miR-4638-5p, hsa-miR-4639-3p, hsa-miR-4640-5p, hsa-miR-4643, hsa-miR-4644, hsa-miR-4645-5p, hsa-miR-4649-3p, hsa-miR-4656, hsa-miR-4658, hsa-miR-466, hsa-miR-4660, hsa-miR-4662a-3p, hsa-miR-4665-5p, hsa-miR-4666b, hsa-miR-4668-3p, hsa-miR-4668-5p, hsa-miR-4670-3p,
hsa-miR-4673, hsa-miR-4686, hsa-miR-4691-5p, hsa-miR-4693-3p, hsa-miR-4694-3p, hsa-miR-4695-5p, hsa-miR-4700-5p, hsa-miR-4701-3p, hsa-miR-4703-5p, hsa-miR-4708-3p, hsa-miR-4709-3p, hsa-miR-4711-3p, hsa-miR-4716-3p, hsa-miR-4719, hsa-miR-4720-3p, hsa-miR-4722-5p, hsa-miR-4723-5p, hsa-miR-4725-3p, hsa-miR-4725-5p, hsa-miR-4726-3p, hsa-miR-4726-5p, hsa-miR-4728-5p, hsa-miR-4729, hsa-miR-4731-3p, hsa-miR-4732-3p,
hsa-miR-4733-5p, hsa-miR-4739, hsa-miR-4747-5p, hsa-miR-4748, hsa-miR-4751, hsa-miR-4753-3p, hsa-miR-4755-3p, hsa-miR-4756-5p, hsa-miR-4761-5p, hsa-miR-4762-5p, hsa-miR-4763-3p, hsa-miR-4766-3p, hsa-miR-4766-5p, hsa-miR-4768-3p, hsa-miR-4772-3p, hsa-miR-4773, hsa-miR-4777-3p, hsa-miR-4777-5p, hsa-miR-4779, hsa-miR-4781-5p, hsa-miR-4783-3p, hsa-miR-4789-3p, hsa-miR-4790-3p, hsa-miR-4795-5p, hsa-miR-4801,
hsa-miR-4804-3p, hsa-miR-483-3p, hsa-miR-484, hsa-miR-485-5p, hsa-miR-486-3p, hsa-miR-488-3p, hsa-miR-489-3p, hsa-miR-491-5p, hsa-miR-493-3p, hsa-miR-493-5p, hsa-miR-497-5p, hsa-miR-498-5p, hsa-miR-5001-3p, hsa-miR-5010-5p, hsa-miR-5011-3p, hsa-miR-5011-5p, hsa-miR-503-3p, hsa-miR-504-3p, hsa-miR-5047, hsa-miR-505-3p, hsa-miR-507, hsa-miR-508-5p, hsa-miR-5087, hsa-miR-5090, hsa-miR-5093,
hsa-miR-510-3p, hsa-miR-511-3p, hsa-miR-513b-5p, hsa-miR-513c-5p, hsa-miR-514a-3p, hsa-miR-514b-3p, hsa-miR-514b-5p, hsa-miR-5186, hsa-miR-5187-5p, hsa-miR-518a-5p, hsa-miR-518d-5p, hsa-miR-518e-5p, hsa-miR-518f-5p, hsa-miR-5195-3p, hsa-miR-5196-5p, hsa-miR-5197-3p, hsa-miR-5197-5p, hsa-miR-519a-5p, hsa-miR-519b-5p, hsa-miR-519c-5p, hsa-miR-519d-3p, hsa-miR-520c-5p, hsa-miR-522-3p, hsa-miR-522-5p, hsa-miR-523-5p,
hsa-miR-526a-5p, hsa-miR-527, hsa-miR-539-5p, hsa-miR-543, hsa-miR-544a, hsa-miR-545-3p, hsa-miR-548a-5p, hsa-miR-548aa, hsa-miR-548ab, hsa-miR-548ac, hsa-miR-548ad-5p, hsa-miR-548ae-5p, hsa-miR-548ak, hsa-miR-548am-5p, hsa-miR-548ap-3p, hsa-miR-548ap-5p, hsa-miR-548aq-5p, hsa-miR-548ar-5p, hsa-miR-548as-3p, hsa-miR-548as-5p, hsa-miR-548au-3p, hsa-miR-548au-5p, hsa-miR-548av-3p, hsa-miR-548aw, hsa-miR-548ay-5p,
hsa-miR-548b-5p, hsa-miR-548bb-3p, hsa-miR-548bb-5p, hsa-miR-548c-3p, hsa-miR-548c-5p, hsa-miR-548d-3p, hsa-miR-548d-5p, hsa-miR-548e-5p, hsa-miR-548g-3p, hsa-miR-548h-3p, hsa-miR-548h-5p, hsa-miR-548i, hsa-miR-548j-5p, hsa-miR-548n, hsa-miR-548o-3p, hsa-miR-548o-5p, hsa-miR-548p, hsa-miR-548s, hsa-miR-548t-3p, hsa-miR-548u, hsa-miR-548v, hsa-miR-548w, hsa-miR-548y, hsa-miR-548z, hsa-miR-551b-5p,
hsa-miR-553, hsa-miR-557, hsa-miR-558, hsa-miR-5581-5p, hsa-miR-5582-5p, hsa-miR-5583-3p, hsa-miR-5584-5p, hsa-miR-5585-3p, hsa-miR-5586-3p, hsa-miR-559, hsa-miR-564, hsa-miR-567, hsa-miR-5687, hsa-miR-5693, hsa-miR-5696, hsa-miR-5697, hsa-miR-5698, hsa-miR-573, hsa-miR-574-3p, hsa-miR-574-5p, hsa-miR-576-5p, hsa-miR-579-3p, hsa-miR-582-3p, hsa-miR-583, hsa-miR-584-5p,
hsa-miR-603, hsa-miR-6071, hsa-miR-6074, hsa-miR-6076, hsa-miR-6077, hsa-miR-6079, hsa-miR-6082, hsa-miR-6083, hsa-miR-6086, hsa-miR-6124, hsa-miR-6127, hsa-miR-6128, hsa-miR-6129, hsa-miR-6130, hsa-miR-6132, hsa-miR-6133, hsa-miR-6134, hsa-miR-615-3p, hsa-miR-616-5p, hsa-miR-622, hsa-miR-625-5p, hsa-miR-627-3p, hsa-miR-628-5p, hsa-miR-630, hsa-miR-636,
hsa-miR-641, hsa-miR-642a-5p, hsa-miR-644a, hsa-miR-6499-3p, hsa-miR-650, hsa-miR-6501-3p, hsa-miR-6507-5p, hsa-miR-651-3p, hsa-miR-6510-5p, hsa-miR-6511a-5p, hsa-miR-6513-3p, hsa-miR-6513-5p, hsa-miR-6514-3p, hsa-miR-6516-5p, hsa-miR-653-5p, hsa-miR-658, hsa-miR-664a-3p, hsa-miR-664b-3p, hsa-miR-665, hsa-miR-670-5p, hsa-miR-671-3p, hsa-miR-671-5p, hsa-miR-6715b-5p, hsa-miR-6721-5p, hsa-miR-6722-3p,
hsa-miR-6731-5p, hsa-miR-6732-5p, hsa-miR-6735-5p, hsa-miR-6736-5p, hsa-miR-6739-3p, hsa-miR-6741-3p, hsa-miR-6742-5p, hsa-miR-6749-3p, hsa-miR-6750-5p, hsa-miR-6751-3p, hsa-miR-6760-5p, hsa-miR-6764-5p, hsa-miR-6765-5p, hsa-miR-6771-3p, hsa-miR-6771-5p, hsa-miR-6775-5p, hsa-miR-6778-3p, hsa-miR-6779-5p, hsa-miR-6780a-5p, hsa-miR-6780b-5p, hsa-miR-6783-5p, hsa-miR-6785-5p, hsa-miR-6788-5p, hsa-miR-6790-5p, hsa-miR-6791-3p,
hsa-miR-6792-3p, hsa-miR-6794-3p, hsa-miR-6794-5p, hsa-miR-6796-5p, hsa-miR-6797-3p, hsa-miR-6799-5p, hsa-miR-6804-5p, hsa-miR-6805-5p, hsa-miR-6807-5p, hsa-miR-6808-5p, hsa-miR-6809-5p, hsa-miR-6811-3p, hsa-miR-6815-3p, hsa-miR-6818-5p, hsa-miR-6822-5p, hsa-miR-6828-5p, hsa-miR-6829-3p, hsa-miR-6836-3p, hsa-miR-6836-5p, hsa-miR-6838-3p, hsa-miR-6838-5p, hsa-miR-6840-3p, hsa-miR-6847-3p, hsa-miR-6847-5p, hsa-miR-6851-5p,
hsa-miR-6859-5p, hsa-miR-6861-5p, hsa-miR-6866-3p, hsa-miR-6867-5p, hsa-miR-6869-5p, hsa-miR-6870-3p, hsa-miR-6870-5p, hsa-miR-6871-5p, hsa-miR-6873-5p, hsa-miR-6876-5p, hsa-miR-6878-5p, hsa-miR-6879-5p, hsa-miR-6880-5p, hsa-miR-6882-3p, hsa-miR-6883-5p, hsa-miR-6884-5p, hsa-miR-6890-3p, hsa-miR-6891-5p, hsa-miR-6892-3p, hsa-miR-6893-5p, hsa-miR-6894-5p, hsa-miR-6895-5p, hsa-miR-7-5p, hsa-miR-708-5p, hsa-miR-7106-5p,
hsa-miR-7111-5p, hsa-miR-7156-5p, hsa-miR-7158-3p, hsa-miR-7159-5p, hsa-miR-7160-5p, hsa-miR-7161-5p, hsa-miR-7162-3p, hsa-miR-744-5p, hsa-miR-758-5p, hsa-miR-760, hsa-miR-766-5p, hsa-miR-767-5p, hsa-miR-7703, hsa-miR-7705, hsa-miR-7843-5p, hsa-miR-7847-3p, hsa-miR-7853-5p, hsa-miR-7973, hsa-miR-7977, hsa-miR-8052, hsa-miR-8060, hsa-miR-8073, hsa-miR-8081, hsa-miR-8085, hsa-miR-8087,
hsa-miR-8485, hsa-miR-873-5p, hsa-miR-874-3p, hsa-miR-875-3p, hsa-miR-887-5p, hsa-miR-889-3p, hsa-miR-891a-3p, hsa-miR-892b, hsa-miR-922, hsa-miR-92a-1-5p, hsa-miR-92a-3p, hsa-miR-92b-3p, hsa-miR-93-3p, hsa-miR-93-5p, hsa-miR-940, hsa-miR-95-5p, hsa-miR-9500, hsa-miR-96-3p, hsa-miR-96-5p, hsa-miR-98-5p

microRNA set: regulation of protein phosphorylation (GO:0001932)
